Organism: Dictyostelium discoideum
Source: Gene Ontology annotations
Aspect: biological process
Evidence codes: ISS sequence or structural similarity

Genes annotated directly (1):
- aass (alanine dehydrogenase/PNT domain-containing protein): acts upstream of or within, ISS

GO term: L-lysine catabolic process
The chemical reactions and pathways resulting in the breakdown of L-lysine.
Identifier: GO:0019477
Synonyms: L-lysine breakdown; L-lysine catabolism; L-lysine degradation
Parent terms: is a amino acid catabolic process; is a proteinogenic amino acid catabolic process
